TAF9
Homo sapiens, Harmonizome dataset Hub Proteins Protein-Protein Interactions

TAF9 RNA polymerase II, TATA box binding protein (TBP)-associated factor, 32kDa. Initiation of transcription by RNA polymerase II requires the activities of more than 70 polypeptides. The protein that coordinates these activities is transcription factor IID (TFIID), which binds to the core promoter to position the polymerase properly, serves as the scaffold for assembly of the remainder of the transcription complex, and acts as a channel for regulatory signals. TFIID is composed of the TATA-binding protein (TBP) and a group of evolutionarily conserved proteins known as TBP-associated factors or TAFs. TAFs may participate in basal transcription, serve as coactivators, function in promoter recognition or modify general transcription factors (GTFs) to facilitate complex assembly and transcription initiation. This gene encodes one of the smaller subunits of TFIID that binds to the basal transcription factor GTF2B as well as to several transcriptional activators such as p53 and VP16. In human, TAF9 and AK6 (GeneID: 102157402) are two distinct genes that share 5' exons. A similar but distinct gene (TAF9L) has been found on the X chromosome and a pseudogene has been identified on chromosome 19. Alternative splicing results in multiple transcript variants. [provided by RefSeq, Sep 2013] (NCBI Entrez Gene Database, 6880)

Link: http://www.ncbi.nlm.nih.gov/gene/6880
Set type: hub protein
Association: protein-hub protein associations from aggregated protein-protein interaction data
Measurement: association by data aggregation

Genes (95):
- ALL1 (Leukemia, acute lymphocytic, susceptibility to, 1)
- ANK2 (ankyrin 2)
- APP (amyloid beta precursor protein)
- ATP5ME (ATP synthase membrane subunit e)
- ATXN7 (ataxin 7)
- C4A (complement C4A (Chido/Rodgers blood group))
- CEBPB (CCAAT enhancer binding protein beta)
- CHD4 (chromodomain helicase DNA binding protein 4)
- CLPB (ClpB family mitochondrial disaggregase)
- COIL (coilin)
- DRAP1 (DR1 associated protein 1)
- EEF1A1 (eukaryotic translation elongation factor 1 alpha 1)
- EHBP1 (EH domain binding protein 1)
- ELF3 (E74 like ETS transcription factor 3)
- ELN (elastin)
- FBL (fibrillarin rRNA 2'-O-methyltransferase)
- FEZ1 (fasciculation and elongation protein zeta 1)
- GTF2B (general transcription factor IIB)
- H4C16 (H4 histone 16)
- HAUS6 (HAUS augmin like complex subunit 6)
- HCFC1 (host cell factor C1)
- HSF1 (heat shock transcription factor 1)
- KAT2A (lysine acetyltransferase 2A)
- KAT2B (lysine acetyltransferase 2B)
- KLF6 (KLF transcription factor 6)
- KMT2A (lysine methyltransferase 2A)
- KPNA1 (karyopherin subunit alpha 1)
- KPNA6 (karyopherin subunit alpha 6)
- KRI1 (KRI1 homolog)
- MAX (MYC associated transcriptional regulator X)
- MED4 (mediator complex subunit 4)
- MYC (MYC proto-oncogene, bHLH transcription factor)
- NABP1 (nucleic acid binding protein 1)
- NCOA2 (nuclear receptor coactivator 2)
- NCOR1 (nuclear receptor corepressor 1)
- NFATC2 (nuclear factor of activated T cells 2)
- NOP56 (NOP56 ribonucleoprotein)
- NR1D2 (nuclear receptor subfamily 1 group D member 2)
- NUFIP1 (nuclear FMR1 interacting protein 1)
- PAICS (phosphoribosylaminoimidazole carboxylase and phosphoribosylaminoimidazolesuccinocarboxamide synthase)
- PELP1 (proline, glutamate and leucine rich protein 1)
- RBM48 (RNA binding motif protein 48)
- RELA (RELA proto-oncogene, NF-kB subunit)
- RNF138 (ring finger protein 138)
- RO60 (Ro60, Y RNA binding protein)
- RPL26 (ribosomal protein L26)
- RPL35 (ribosomal protein L35)
- RPS14 (ribosomal protein S14)
- RPS24 (ribosomal protein S24)
- RUVBL1 (RuvB like AAA ATPase 1)
- RUVBL2 (RuvB like AAA ATPase 2)
- SERINC1 (serine incorporator 1)
- SF3B3 (splicing factor 3b subunit 3)
- SIN3A (SIN3 transcription regulator family member A)
- SMARCA2 (SWI/SNF related BAF chromatin remodeling complex subunit ATPase 2)
- SMARCA4 (SWI/SNF related BAF chromatin remodeling complex subunit ATPase 4)
- SMARCC1 (SWI/SNF related BAF chromatin remodeling complex subunit C1)
- SNAPC2 (small nuclear RNA activating complex polypeptide 2)
- SPSB1 (splA/ryanodine receptor domain and SOCS box containing 1)
- STX12 (syntaxin 12)
- SUGP1 (SURP and G-patch domain containing 1)
- SUPT3H (SPT3 homolog, SAGA and STAGA complex component)
- SUPT7L (SPT7 like, STAGA complex subunit gamma)
- TADA1 (transcriptional adaptor 1)
- TADA3 (transcriptional adaptor 3)
- TAF1 (TATA-box binding protein associated factor 1)
- TAF10 (TATA-box binding protein associated factor 10)
- TAF11 (TATA-box binding protein associated factor 11)
- TAF12 (TATA-box binding protein associated factor 12)
- TAF13 (TATA-box binding protein associated factor 13)
- TAF2 (TATA-box binding protein associated factor 2)
- TAF3 (TATA-box binding protein associated factor 3)
- TAF4 (TATA-box binding protein associated factor 4)
- TAF4B (TATA-box binding protein associated factor 4b)
- TAF5 (TATA-box binding protein associated factor 5)
- TAF5L (TATA-box binding protein associated factor 5 like)
- TAF6 (TATA-box binding protein associated factor 6)
- TAF6L (TATA-box binding protein associated factor 6 like)
- TAF7 (TATA-box binding protein associated factor 7)
- TAF8 (TATA-box binding protein associated factor 8)
- TAF9 (TATA-box binding protein associated factor 9)
- TBCA (tubulin folding cofactor A)
- TBP (TATA-box binding protein)
- TP53 (tumor protein p53)
- TRA2A (transformer 2 alpha homolog)
- TRIM21 (tripartite motif containing 21)
- TRIM24 (tripartite motif containing 24)
- TRRAP (transformation/transcription domain associated protein)
- TYR (tyrosinase)
- UBA1 (ubiquitin like modifier activating enzyme 1)
- UBE2G2 (ubiquitin conjugating enzyme E2 G2)
- UBE2Q2 (ubiquitin conjugating enzyme E2 Q2)
- UBXN1 (UBX domain protein 1)
- USP22 (ubiquitin specific peptidase 22)
- YWHAE (tyrosine 3-monooxygenase/tryptophan 5-monooxygenase activation protein epsilon)
